Disease: peroxisome biogenesis disorder 5A
Species: Rattus norvegicus
Database: Alliance of Genome Resources disease annotations
Description: A Zellweger syndrome that has material basis in homozygous mutation in the PEX2 gene on chromosome 8q21.
Identifier: DOID:0080480
Synonyms: PBD5A; Peroxisome Biogenesis Disorder 5A (Zellweger)
Parent terms: is a peroxisomal biogenesis disorder; is a Zellweger syndrome
Evidence codes: IEA electronic annotation

Associated genes (1):
- Pex2 (peroxisomal biogenesis factor 2): implicated via orthology, IEA based on PEX2 (Hsa), Pex2 (Dme)
